# Congenital hemolytic anemia

Organism: Homo sapiens
Source: Enrichr library Rare Diseases AutoRIF Gene Lists
Set type: genes associated with a disease
Resource: https://amp.pharm.mssm.edu/geneshot/

Genes (106):
- ABO (ABO, alpha 1-3-N-acetylgalactosaminyltransferase and alpha 1-3-galactosyltransferase)
- ACE (angiotensin I converting enzyme)
- ACR (acrosin)
- ADA (adenosine deaminase)
- ADAMTS13 (ADAM metallopeptidase with thrombospondin type 1 motif 13)
- ADO (2-aminoethanethiol dioxygenase)
- AFM (afamin)
- AGA (aspartylglucosaminidase)
- AHSP (alpha hemoglobin stabilizing protein)
- ANG (angiogenin)
- ANK1 (ankyrin 1)
- APOL1 (apolipoprotein L1)
- ARC (activity regulated cytoskeleton associated protein)
- ASL (argininosuccinate lyase)
- ATR (ATR checkpoint kinase)
- ATRX (ATRX chromatin remodeler)
- BCAM (basal cell adhesion molecule (Lutheran blood group))
- BCL11A (BCL11 transcription factor A)
- BCR (BCR activator of RhoGEF and GTPase)
- C3 (complement C3)
- CA2 (carbonic anhydrase 2)
- CAD (carbamoyl-phosphate synthetase 2, aspartate transcarbamylase, and dihydroorotase)
- CD163 (CD163 molecule)
- CD34 (CD34 molecule)
- CD36 (CD36 molecule (CD36 blood group))
- CD4 (CD4 molecule)
- CD40 (CD40 molecule)
- CD44 (CD44 molecule (IN blood group))
- CD59 (CD59 molecule (CD59 blood group))
- CDA (cytidine deaminase)
- CDAN1 (codanin 1)
- CIC (capicua transcriptional repressor)
- CRP (C-reactive protein)
- DAO (D-amino acid oxidase)
- EFS (embryonal Fyn-associated substrate)
- EGFR (epidermal growth factor receptor)
- EPO (erythropoietin)
- FAS (Fas cell surface death receptor)
- FST (follistatin)
- G6PD (glucose-6-phosphate dehydrogenase)
- GAA (alpha glucosidase)
- GATA1 (GATA binding protein 1)
- GDF15 (growth differentiation factor 15)
- GPI (glucose-6-phosphate isomerase)
- GSTM1 (glutathione S-transferase mu 1)
- HAMP (hepcidin antimicrobial peptide)
- HBA1 (hemoglobin subunit alpha 1)
- HBA2 (hemoglobin subunit alpha 2)
- HBB (hemoglobin subunit beta)
- HBD (hemoglobin subunit delta)
- HBG1 (hemoglobin subunit gamma 1)
- HBG2 (hemoglobin subunit gamma 2)
- HBS1L (HBS1 like translational GTPase)
- HEBP1 (heme binding protein 1)
- HFE (homeostatic iron regulator)
- HIF1A (hypoxia inducible factor 1 subunit alpha)
- HLA-A (major histocompatibility complex, class I, A)
- HLA-DRB1 (major histocompatibility complex, class II, DR beta 1)
- HMOX1 (heme oxygenase 1)
- HP (haptoglobin)
- ICAM1 (intercellular adhesion molecule 1)
- IL10 (interleukin 10)
- JAK2 (Janus kinase 2)
- KCNN4 (potassium calcium-activated channel subfamily N member 4)
- KIT (KIT proto-oncogene, receptor tyrosine kinase)
- KLF1 (KLF transcription factor 1)
- KY (kyphoscoliosis peptidase)
- MARS1 (methionyl-tRNA synthetase 1)
- MSC (musculin)
- MTHFR (methylenetetrahydrofolate reductase)
- MYB (MYB proto-oncogene, transcription factor)
- NFE2L2 (NFE2 like bZIP transcription factor 2)
- NOS3 (nitric oxide synthase 3)
- PAH (phenylalanine hydroxylase)
- PGD (phosphogluconate dehydrogenase)
- PIEZO1 (piezo type mechanosensitive ion channel component 1 (Er blood group))
- PIGA (phosphatidylinositol glycan anchor biosynthesis class A)
- PKLR (pyruvate kinase L/R)
- POLE (DNA polymerase epsilon, catalytic subunit)
- PTH (parathyroid hormone)
- REN (renin)
- RHAG (Rh associated glycoprotein)
- RHCE (Rh blood group CcEe antigens)
- RHD (Rh blood group D antigen)
- RHO (rhodopsin)
- SARAF (store-operated calcium entry associated regulatory factor)
- SCD (stearoyl-CoA desaturase)
- SCT (secretin)
- SEC23B (SEC23 homolog B, COPII component)
- SLC4A1 (solute carrier family 4 member 1 (Diego blood group))
- SPTA1 (spectrin alpha, erythrocytic 1)
- SPTB (spectrin beta, erythrocytic)
- SRI (sorcin)
- TAT (tyrosine aminotransferase)
- TF (transferrin)
- TG (thyroglobulin)
- TGFB1 (transforming growth factor beta 1)
- THBS1 (thrombospondin 1)
- TLE5 (TLE family member 5, transcriptional modulator)
- TLR4 (toll like receptor 4)
- TMPRSS6 (transmembrane serine protease 6)
- TNF (tumor necrosis factor)
- TNN (tenascin N)
- UGT1A1 (UDP glucuronosyltransferase family 1 member A1)
- VEGFA (vascular endothelial growth factor A)
- VWF (von Willebrand factor)
